GO term: actin filament bundle assembly
Species: Saccharomyces cerevisiae S288C
Database: Gene Ontology annotations
Description: The assembly of actin filament bundles; actin filaments are on the same axis but may be oriented with the same or opposite polarities and may be packed with different levels of tightness.
Identifier: GO:0051017
Parent terms: is a cellular component assembly; is a actin filament bundle organization
Child terms with annotated genes: parallel actin filament bundle assembly (5)
Aspect: biological process
Evidence codes: IBA biological aspect of ancestor; IDA direct assay; IEA electronic annotation; IGI genetic interaction; IMP mutant phenotype

Genes annotated directly (15):
- ARF3 (Arf family GTPase ARF3): involved in, IGI with PFY1 PMID:17425670
- BIL1 (Bil1p): involved in, IDA PMID:23671312
- BNI1 (formin BNI1): involved in, IGI with BUD6 PMID:23671312; IMP PMID:23671312; IBA
- BNR1 (formin BNR1): involved in, IDA PMID:15923184; IGI with BUD6 PMID:23671312; IMP PMID:23671312; IBA
- BUD6 (formin-mediated actin nucleation enhancer): involved in, IGI with BNR1 PMID:23671312; IGI with BNI1 PMID:23671312; IMP PMID:23671312
- HOF1 (formin-binding protein HOF1): involved in, IDA PMID:32579428
- SAC6 (fimbrin): involved in, IEA; IBA
- SLM1 (phosphatidylinositol 4,5-bisphosphate-binding protein): involved in, IGI with SLM2 PMID:15689497; IEA
- SLM2 (phosphatidylinositol 4,5-bisphosphate-binding protein): involved in, IGI with SLM1 PMID:15689497; IEA
- TEF1 (translation elongation factor EF-1 alpha): involved in, IDA PMID:16116436; IMP PMID:16116436; IDA PMID:19095653; IDA PMID:25561732
- TEF2 (translation elongation factor EF-1 alpha): involved in, IDA PMID:16116436; IMP PMID:16116436; IDA PMID:19095653; IDA PMID:25561732
- TPM1 (tropomyosin TPM1): involved in, IGI with TPM2 PMID:9864365
- TPM2 (tropomyosin TPM2): involved in, IGI with TPM1 PMID:9864365
- VPS1 (dynamin-like GTPase VPS1): involved in, IMP (part of vesicle scission involved in endocytosis) PMID:25772449; IMP (part of endocytosis; part of plasma membrane invagination) PMID:26478779
- YSC84 (Ysc84p): involved in, IDA PMID:19158382

Further genes annotated to more specific terms (2):
MSB3, MSB4
